Organism: Caenorhabditis elegans
Source: WormEnrichr library GO Molecular Function AutoRIF Predicted zscore
Set type: genes predicted for the term from their co-expression with genes already linked to it

Genes (200):
plx-2 rpm-1 zfp-1 alg-1 lin-59 slo-1 F39C12.1 dlg-1 miz-1 aat-3 crb-1 lrch-1 Y75B8A.6 vab-3 grdn-1 max-1 frm-3 egl-19 W06H8.6 gei-8 spat-3 toe-4 F28C1.3 unc-70 daf-1
sax-7 fln-2 sup-26 M02E1.1 K05F1.6 pqn-41 ctbp-1 afd-1 unc-51 F10G8.8 Y43F8C.3 mig-10 nsy-1 ebax-1 twk-2 cst-2 mig-15 rga-9 nrx-1 bam-2 zfh-2 unc-80 sam-10 tub-2 sec-16A.2
dys-1 dep-1 shn-1 inx-1 sor-1 che-3 rig-1 pqn-80 gck-4 coh-1 syg-1 unc-26 elks-1 frm-7 tag-278 cfi-1 tln-1 din-1 unc-73 W03G11.4 grk-1 F54C8.6 unc-31 fmi-1 madd-2
toca-1 dgk-1 F26F12.3 dip-2 nlr-1 sma-9 tpa-1 pha-4 tol-1 ssl-1 lrk-1 daf-3 unc-16 Y64G10A.7 unc-83 unc-103 F52G3.1 plc-1 wnk-1 let-526 ptp-3 Y54G2A.26 plx-1 ddr-1 R04E5.8
apa-2 F33G12.6 egl-30 lin-14 zoo-1 unc-53 cdh-4 Y39G10AR.11 mab-20 qui-1 ttx-1 lin-17 egl-10 sup-37 aex-3 wdfy-3 bug-1 pqn-15 zag-1 ncx-3 syd-1 C06B8.7 K09F5.6 K10C3.4 ptrn-1
mig-38 ptp-1 set-19 jac-1 hda-4 spc-1 unc-44 vab-10 rbc-1 dnbp-1 jph-1 ddr-2 lam-2 cam-1 egl-8 hlb-1 unc-2 ncam-1 dpy-22 syd-2 pac-1 gogo-1 dpy-21 chd-3 syg-2
jmjd-3.1 dyn-1 C24A8.6 gpb-1 sdc-3 rgs-6 ten-1 pry-1 unc-33 daf-5 ZK287.1 daf-19 set-16 unc-10 cbp-1 frm-5.1 vab-15 mpz-1 attf-4 nhr-119 myrf-2 gbb-1 unc-68 unc-13 ajm-1
cla-1 dpy-23 unc-34 B0198.3 F46H5.4 cls-3 cdh-1 chd-7 dsh-1 unc-79 fmil-1 hmr-1 lrp-2 nhl-3 olrn-1 kpc-1 dpy-27 sea-2 scd-1 egl-2 rig-3 atg-2 magi-1 ldb-1 hlh-30

Set: DNA polymerase activity (GO:0034061)
